Neisseria meningitidis serogroup C: curated Gene Ontology annotations
Source: UniProt-GOA
Evidence codes: EXP inferred from experiment

metal ion binding (molecular function, GO:0046872)
- frpC (Iron-regulated protein FrpC): enables, EXP (has input ChEBI:29108) PMID:32184239
